# AT4G18450 binding targets

Organism: Arabidopsis thaliana
Source: Plant Cistrome DAP-seq (O'Malley et al. 2016)
Assay: DAP-seq on native, methylated leaf genomic DNA
Peaks: 561
Target rule: peak summit from 1,000 bp upstream to 200 bp downstream of the gene start

Genes with a peak near their start (250):
ABCB29, ABI5, ACR11, AFH14, AGP23, AK-LYS1, ALKBH2, ASG3, AT1G02370, AT1G04445, AT1G04930, AT1G04945, AT1G10980, AT1G11540, AT1G11630, AT1G11640, AT1G11930, AT1G12030, AT1G13380, AT1G14780, AT1G16310, AT1G18270, AT1G18680, AT1G19680, AT1G20290,
AT1G20300, AT1G23390, AT1G26100, AT1G33110, AT1G33250, AT1G34315, AT1G44224, AT1G47497, AT1G48750, AT1G51370, AT1G51570, AT1G51580, AT1G53780, AT1G53785, AT1G54215, AT1G56180, AT1G56500, AT1G62422, AT1G63980, AT1G65070, AT1G65080, AT1G65230, AT1G66820, AT1G71180, AT1G71370,
AT1G71850, AT1G75000, AT1G76270, AT1G77480, AT1G79915, AT2G01023, AT2G01480, AT2G02061, AT2G07981, AT2G11005, AT2G13440, AT2G18200, AT2G20360, AT2G21690, AT2G21700, AT2G24060, AT2G25760, AT2G25800, AT2G26882, AT2G28450, AT2G28460, AT2G28600, AT2G30560, AT2G31920, AT2G32415,
AT2G32600, AT2G33847, AT2G34530, AT2G34970, AT2G35920, AT2G40760, AT2G40765, AT2G47960, AT3G01620, AT3G01630, AT3G01705, AT3G02740, AT3G02930, AT3G05570, AT3G05937, AT3G07910, AT3G08630, AT3G08640, AT3G08960, AT3G19630, AT3G21215, AT3G22980, AT3G23940, AT3G26700, AT3G28330,
AT3G29300, AT3G41761, AT3G42660, AT3G44140, AT3G44950, AT3G45740, AT3G45880, AT3G50140, AT3G50790, AT3G52765, AT3G55680, AT3G55690, AT3G57700, AT3G58140, AT3G59068, AT3G60200, AT3G60410, AT3G62710, AT4G02370, AT4G02820, AT4G04925, AT4G13720, AT4G16215, AT4G16748, AT4G25170,
AT4G31010, AT4G34265, AT4G38640, AT5G03660, AT5G09560, AT5G14680, AT5G16860, AT5G17070, AT5G17630, AT5G19050, AT5G19370, AT5G19900, AT5G25800, AT5G34829, AT5G40645, AT5G43960, AT5G47690, AT5G53440, AT5G55060, AT5G55580, AT5G55600, AT5G62650, AT5G64320, AT5G65615, AT5G67010,
AT5G67020, AT5G67170, AT5G67220, ATCHX8, ATERDJ3A, ATH9, ATRER1C1, ATRPAC42, AUG7, B73, BSK1, CAT5, CCS, CINV1, CIPK18, CKX7, CLH1, CNGC18, CSD2, CSLB01, DI21, E2F3, EDA9, EIF2, ELF7,
emb1473, EMB2219, ENO1, ENODL17, ENODL19, ENODL7, EPS1, EXO84B, FHY1, FOLT1, GEM, GLT1, GSL1, HKL1, HMA5, HVA22K, ICK3, IMD1, IMS1, IRX14-L, ISPF, LACS6, LBD11, LFR, LSP1,
LST8-1, MAK10, MED22B, MGT4, MKK5, MS5, MYB3R-4, NPC2, NTRA, NTRC, OFP12, ORG1, OTP43, PDIL5-1, PEX13, Phox4, PME3, PRMT10, PSAD-2, PSAH-1, PTP1, PYL13, RAP2.9, RAPTOR1, RARE1,
RHA3A, RSW10, SDH2-1, SDH2-2, SESA3, SHW1, SIR, SK20, SKOR, SPPL5, STY8, TAPX, TERT, Tic20-I, TMN7, TOC159, TOM22-V, TRM10, TRM25, TRXF1, U11/U12-31K, UDG4, XT1, XXT3, XXT4

Family: AP2EREBP
Product: Integrase-type DNA-binding superfamily protein
GEO sample: GSM1925031
